Organism: Homo sapiens
Source: ChEA3 tissue library, retina
Content: genes co-expressed with the factor in samples of this tissue

Co-expressed genes (300):
INO80E, SNRPB, PPP4C, UBE2I, TPD52L2, ITPA, RP4-583P15.15, GFER, ENTPD6, LIME1, CD2BP2, EIF6, RPL13, C19orf48P, SHMT2, NELFE, TIMM44, TELO2, EBNA1BP2, TK1, NOP2, PSMC3, EMC8, TXN, ELMO3,
SENP3, WDR46, RNF166, TUBA1C, KCTD5, TEDC2, MRPL4, YDJC, UTP14A, PSMA7, NR2C2AP, BIRC5, PHGDH, SPINDOC, CTU1, IKBKGP1, SAE1, BOLA2, MRPL11, EDC4, GRK6, CDC20, TNIP2, EFHD2, DCTPP1,
KRT8, YKT6, SIRT7, MRTO4, CHTF18, RPSA, DECR2, EIF2S2, PTTG1, RPS19, MED22, TREX2, SLC2A4RG, RRP12, PSMD7, TEPSIN, RAB35, UBE2S, CLIC1, DDX39A, STOML2, CCNB2, MAFK, AURKA, STIP1,
PLK1, GTPBP6, UQCC4, SERPINH1P1, RP11-134G8.6, POC1A, NUTF2, TOR1A, LSM4, PSMD13, MRPS12, APMAP, AP1S1, CCDC137, AC091492.2, CAPN15, PSME2, NIP7, CHMP1A, CSTF2, ACD, LMNB2, MED10, RPL13P12, NOP16,
NOC2L, ARHGEF1, PLOD3, CTC-260F20.3, DKC1, BUD31, PDF, ARPC1B, TIMM8A, TRMT61A, DTYMK, CENPN, IFRD2, UBE2SP2, PYCR1, NOP56, CCT6A, CPSF4, RAN, APRT, CDCA5, CCDC74BP1, CARS1, CTD-2666L21.2, ADISSP,
ALYREF, ATG101, RPL3P1, TBL3, RPS2P46, MAPK12, RPS2P2, IPO8P1, TNFRSF12A, KRT8P9, RCC1, REEP4, HMBS, CKS1B, CARD11, NKX2-1, DHX37, TSPAN17, RPL21P4, HES7, MRPL51, CTU2, PTBP1, RPS6KA4, RPS21,
PPIA, RUVBL2, KRT8P3, CIAO2B, MRPS34, EME1, AXIN1, TXNDC17, BANF1P3, PSMA5, XRCC3, NXT1, HGH1, CCNQ, RPL12P19, CTA-351J1.1, IRAK1, RP11-183G22.1, EIF4A1, AC090498.1, KRT8P1, BRMS1, RP11-196G11.1, AC139143.2, TRMT1,
RP11-74C1.2, MSNP1, PRC1, RP11-12M9.4, PSAT1P1, RP11-324J13.1, BCL2L12, PDRG1, TSSK6, GRK2, RNASEK-C17orf49, HMMR, KRT8P13, RPS10P5, KRT8P14, PA2G4, AC073072.7, KRT18P18, DDX54, RPL10AP6, RPS7P14, RP11-553P9.1, TXNRD1, LDHAP4, U2AF2,
CKS1BP6, AP000281.1, FADD, ACTBP2, RP11-169K16.8, PES1, WDR77, RPS2P48, AMDHD2, NUBP2, HNRNPA1P35, RPL7P19, PMAIP1, GAPDHP58, RPL3P7, RP11-219G10.1, KRT8P42, RPUSD1, ACTG1P11, ACTG1P2, RPL10P1, RPL12P33, GTF3C5, ARFGAP1, LDHAP7,
MRM1, SIRT6, CDKN2A, RNPS1, GAPDHP61, AC073610.5, TOMM34, RPL17P33, RPS2P35, H2AX, AC004692.5, ZWILCH, FHP1, UBE2SP1, NMRAL1, KRT8P24, RPSAP45, RP11-122G18.7, EIF5AL1, TWF1P1, RP11-83J16.1, ZBTB45P1, RPL13AP3, RP11-193H5.2, KRT8P35,
RPSAP29, GPX1P1, EEF1A1P4, RP11-516A11.1, MRPL18, TIMM10, RPS26P54, NUP88, PRELID1, SLC5A2, KRT8P31, HSPA8P1, RPSAP55, KRT18P8, AC079250.1, FAM110A, SLX1A, KRT8P7, RPS2P4, MID1IP1, RPSAP8, RPSAP3, PSAT1P3, ARPC5L, CKS2,
HOXC8, KRT8P5, CNN2P4, CTC-448F2.3, RPS19P3, UTP4, IER5, ENKD1, RPL35P1, RPL9P7, KRT8P36, LDHBP2, CPNE7, EARS2, RP11-140L24.4, RP11-824M15.3, RP5-878I13.1, FBXL19, KRT8P8, RPL7AP34, RPL7P46, RP11-12M9.3, RP11-170M17.2, RP11-778D9.4, RPS10P27

Transcription factor: E2F4 (E2F transcription factor 4)
